# Ganglioside GT1b (d18:1/18:0)

Organism: Homo sapiens
Source: Harmonizome dataset HMDB Metabolites of Enzymes
Set type: metabolite
Association: protein-metabolite associations by manual literature curation
Measurement: association by literature curation

Genes (39):
- PIGS (phosphatidylinositol glycan anchor biosynthesis class S)
- GLTPD2 (glycolipid transfer protein domain containing 2)
- CD1B (CD1b molecule)
- GBGT1 (globoside alpha-1,3-N-acetylgalactosaminyltransferase 1 (FORS blood group))
- PIGK (phosphatidylinositol glycan anchor biosynthesis class K)
- CD1D (CD1d molecule)
- GLTP (glycolipid transfer protein)
- PIGX (phosphatidylinositol glycan anchor biosynthesis class X)
- CD1A (CD1a molecule)
- LBP (lipopolysaccharide binding protein)
- PIGB (phosphatidylinositol glycan anchor biosynthesis class B)
- PIGV (phosphatidylinositol glycan anchor biosynthesis class V)
- PIGT (phosphatidylinositol glycan anchor biosynthesis class T)
- PIGC (phosphatidylinositol glycan anchor biosynthesis class C)
- GBA2 (glucosylceramidase beta 2)
- PIGG (phosphatidylinositol glycan anchor biosynthesis class G (EMM blood group))
- PIGY (phosphatidylinositol glycan anchor biosynthesis class Y)
- PIGA (phosphatidylinositol glycan anchor biosynthesis class A)
- PIGW (phosphatidylinositol glycan anchor biosynthesis class W)
- PIGF (phosphatidylinositol glycan anchor biosynthesis class F)
- PIGO (phosphatidylinositol glycan anchor biosynthesis class O)
- PIGL (phosphatidylinositol glycan anchor biosynthesis class L)
- PIGZ (phosphatidylinositol glycan anchor biosynthesis class Z (Gwada blood group))
- PIGU (phosphatidylinositol glycan anchor biosynthesis class U)
- GPAA1 (glycosylphosphatidylinositol anchor attachment 1)
- CD1E (CD1e molecule)
- PLEKHA8P1 (pleckstrin homology domain containing A8 pseudogene 1)
- PLEKHA8 (pleckstrin homology domain containing A8)
- PIGQ (phosphatidylinositol glycan anchor biosynthesis class Q)
- B3GALT5 (beta-1,3-galactosyltransferase 5)
- CD1C (CD1c molecule)
- CPTP (ceramide-1-phosphate transfer protein)
- GM2A (ganglioside GM2 activator)
- B3GNT5 (UDP-GlcNAc:betaGal beta-1,3-N-acetylglucosaminyltransferase 5)
- PIGH (phosphatidylinositol glycan anchor biosynthesis class H)
- PIGP (phosphatidylinositol glycan anchor biosynthesis class P)
- NPC2 (NPC intracellular cholesterol transporter 2)
- PIGM (phosphatidylinositol glycan anchor biosynthesis class M)
- PIGN (phosphatidylinositol glycan anchor biosynthesis class N)

Link: http://www.hmdb.ca/metabolites/HMDB11980
